# hsa-miR-3127-5p

Organism: Homo sapiens
Source: ENCORI (starBase), predicted sites supported by Argonaute CLIP-seq

Targets (602):
AARS1 ABL1 AC068831.6 ACSL4 ACTMAP ACTR3 ACVR1B ADAR ADD2 ADGRL2 AFDN AHNAK AIF1L AK2 AKT3 AL358472.7 AL359736.1 AL365205.1 AL603832.3 ALDOC ALKBH5 ALPL AMMECR1L AMOTL2 ANKFY1
ANKRD13B ANKRD16 ANKRD28 ANKRD33B ANKRD52 ANKS6 AP000944.5 AP2B1 AP3M1 APH1B APLP1 AR ARAF ARB2A ARF3 ARHGAP32 ARHGEF40 ARID1A ARID5B ARL1 ARMC8 ARRDC4 ASAP1 ASB1 ASXL2
ATF7 ATIC ATP1B2 ATP2B4 ATP5F1E ATP9A ATXN7 AURKA B3GLCT B4GALT1 BARD1 BBX BCL2 BCL2L2 BCL7C BCL9L BEGAIN BET1L BICRA BMI1 BMPR2 BOLA2 BOLA2-SMG1P6 BRD2 BRD4
BRD9 BSN BTG2 C11orf21 C1orf216 C20orf96 CACNG3 CALB2 CAMK1D CAPN15 CAPZB CBX5 CCNL2 CCNT2 CDC42BPB CDC42EP2 CDCA7L CDCA8 CDIN1 CDK12 CDK2 CEBPB CELF1 CERS6 CGGBP1
CGN CHAF1A CHDH CIT CKAP5 CLIP3 CLPB CMTR1 CNTNAP1 COL6A1 COL6A2 COMT COPS7A COPZ1 COX19 CSK CSNK1A1L CSRNP1 CSRP1 CTBP1 CTCF CTNND2 CTSF CUX1 CYP26B1
DAG1 DBNDD1 DCAF12 DCP2 DDX54 DENND11 DENND4B DESI2 DHCR24 DHX8 DIAPH1 DNAJB5 DNAJB9 DNAJC11 DNHD1 DOCK5 DOCK6 DOT1L DPYSL3 DSTYK DUSP22 DUSP3 E2F2 E2F4 E2F7
EDEM1 EFNA3 EGFR EI24 EIF1AD EIF3L EIF4G2 EMP1 ENDOD1 EOGT EPB41L5 EPHA2 EPHB6 ERBB2 ERC1 ERG ERICH3 ERP29 ESPL1 EXOSC6 EZH2 F2R FADS2 FAM199X FAM234B
FAR1 FASTK FBXL19 FBXO22 FCHSD2 FHIP1B FKBP1A FKBP9 FLNA FNBP1 FOXK1 FOXK2 FOXP4 FZD3 FZD4 GAA GANAB GAS1 GAS7 GBA2 GCN1 GET4 GGA3 GIGYF1 GIMAP1-GIMAP5
GIMAP5 GINS2 GINS4 GM2A GOLGA3 GOLM2 GOT2 GPALPP1 GPR176 GPR180 GRHPR GRIN2A GRK2 GRK4 H2AZ2 HDAC10 HEATR6 HENMT1 HERC3 HIP1 HLA-C HMCES HMOX1 HNRNPA3 HNRNPD
HOXA11 HOXD13 HPCAL1 HPS5 HSBP1 HSP90AA1 HSPB6 HUWE1 ID3 IDH3A IFFO2 IGF2BP1 IL2RB IL6R INPPL1 INSR IPO4 IPO7 IPO9 IRS2 ISG15 ITGAV JDP2 JPT2 KDM3B
KDM5C KIAA0040 KIAA1671 KIF13B KIF21A KIF22 KIRREL1 KMT2A KMT2D KPNA6 KREMEN1 KXD1 L2HGDH LAPTM5 LBH LCLAT1 LDB3 LEPROT LGALS3BP LIF LIN28B LITAF LMBR1 LONP1 LPIN2
LRP10 LRRC10 LSM11 LTBP2 LYPLA2 LZTR1 MAD2L2 MAFB MAFG MAGI2 MAGT1 MAP1LC3B MAPK1 MAPK10 MAPK3 MAPRE1 MATR3 MBD6 MBOAT2 MCFD2 MEAK7 MECP2 MED20 MED6 MEF2C
MINK1 MKRN1 MLXIP MMP14 MMS19 MOGS MON1B MORF4L2 MRPS26 MRTFB MTURN MXD1 MXRA7 MYADM MYO18A MYSM1 N4BP1 NAA60 NACA NACC1 NAV3 NCAPH2 NCBP1 NCS1 NEK9
NENF NEO1 NF2 NHERF1 NIN NKAIN1 NLE1 NLGN2 NMNAT2 NOL4L NOP10 NOTCH2 NPHP3 NPTX1 NR3C1 NRBP1 NTRK2 NUDCD3 NUFIP2 NUP98 NXF1 NXN OSBPL8 OTUD7B PAN3
PATZ1 PBX1 PCGF2 PCNX3 PCOLCE2 PCSK2 PCYT1A PDK3 PDLIM5 PEAK1 PEAR1 PELP1 PHACTR4 PHB2 PHC3 PHF19 PHLDB1 PI4K2B PIEZO1 PINX1 PIP4P1 PITPNB PKD2 PLCG1 PLEKHA1
PNPLA7 PODN POGLUT3 POU2F1 PPM1D PPM1L PPP1R12B PPP1R15B PPP2R2C PRC1 PRELP PRKAG1 PROM2 PROX1 PRR13 PRUNE1 PSAP PTGR3 PTPN11 PTPN18 PTPRA PTPRN PUM2 PURB QSOX1
RAB2B RAB35 RAB3B RAB3D RAB3GAP1 RAB5B RABL6 RAD9A RAI14 RAP2A RBM15B RBM33 RC3H1 RCC1 RCOR1 REPS2 RET RETREG2 RETREG3 RFFL RFX1 RHOC RHPN1 RMI2 RNF152
RNF169 ROCK2 RPH3A RRP15 RUFY2 SBK1 SCAF8 SCAP SCN3B SCRN2 SDC3 SEC16A SEMA4B SEMA4F SEMA6A SENP5 SEPTIN11 SEPTIN8 SERF2 SERTAD2 SETD1A SETD5 SF3A1 SH3PXD2B SIRAL2
SLC25A17 SLC25A24 SLC25A44 SLC29A4 SLC39A1 SLC7A1 SLC9D1 SLIT1 SMAP2 SMC5 SMIM26 SMURF1 SNTA1 SORBS1 SORT1 SOX6 SOX7 SP1 SPATA13 SPN SPRYD7 SQSTM1 SRPK1 ST3GAL5 ST7L
STAG2 STARD13 STAT1 STAT2 STEAP3 STK24 STRN4 STX5 STX6 STXBP5L SUN1 SVIP SYN1 TACC1 TATDN2 TBC1D13 TBC1D25 TBC1D2B TBL2 TCEA1 TCF4 TDP2 TEAD2 TENT4A TFDP1
TGFBR3 THRB TIMELESS TIMM17B TINF2 TK1 TLE3 TLE5 TM7SF3 TMEM123 TMEM129 TMEM165 TMEM167A TMEM168 TMEM170B TMEM201 TMEM237 TMEM245 TMEM98 TMX2 TMX4 TNFAIP3 TNFSF12 TNKS TNRC18
TNRC6B TNS3 TOB2 TOMM34 TOMM6 TOPBP1 TOR1B TP53I11 TP53INP2 TPP1 TRAF4 TRAM2 TRAPPC1 TRIM28 TSLIG2 TTBK2 TTPAL TTYH3 TUBA1A TUBA1B TUBA1C TUBB6 TULP3 UBA52 UBAP1
UBE2G1 UBE2L3 UBE2Z UBIAD1 UBXN2A UNC13B URB1 USP32 USP33 UTP14A VANGL2 VCL VCPIP1 VCPKMT VMA21 VPS39 VPS72 VTI1A VTI1B WAPL WASF2 WDCP WDR5 WDR6 WDTC1
WNK1 XIAP XIRP1 YWHAB ZBTB34 ZBTB37 ZBTB4 ZBTB44 ZDHHC5 ZFX ZFYVE16 ZHX3 ZKSCAN1 ZMIZ1 ZMYM3 ZNF185 ZNF24 ZNF286A ZNF33A ZNF689 ZNF792 ZNF805 ZNF827 ZSCAN25 ZSWIM3
ZSWIM8 ZXDB
